GO term: cinnamyl-alcohol dehydrogenase activity
Species: Aspergillus nidulans FGSC A4
Database: Gene Ontology annotations
Description: Catalysis of the reaction: cinnamyl alcohol + NADP+ = cinnamaldehyde + NADPH + H+. Also acts on coniferyl alcohol, sinapyl alcohol and 4-coumaryl alcohol.
Identifier: GO:0045551
Parent terms: is a oxidoreductase activity, acting on the CH-OH group of donors, NAD or NADP as acceptor
Aspect: molecular function
Evidence codes: IEA electronic annotation

Genes annotated directly: enables, IEA (4):
ANIA_02860, ANIA_03030, ANIA_05355, ANIA_11177
